Regulator: Hivep2 (human immunodeficiency virus type I enhancer binding protein 2)
Species: Mus musculus
Database: RegNetwork

Targets (1):
- Cited4 (Cbp/p300-interacting transactivator, with Glu/Asp-rich carboxy-terminal domain, 4)
